Organism: Homo sapiens
Source: Harmonizome dataset HPO Gene-Disease Associations
Set type: phenotype
Association: gene-phenotype associations by mapping disease genes to disease phenotypes
Measurement: association by data aggregation

Genes (7):
ARX ECE1 ORC1 POMP RPS6KA3 SETBP1 TP63

Gene list: hyperconvex nail
When viewed on end (with the digit tip pointing toward the examiner's eye) the curve of the nail forms a tighter curve of convexity. (Human Phenotype Ontology, HP_0001795)
Link: http://compbio.charite.de/hpoweb/showterm?id=HP:0001795
